Organism: Homo sapiens
Source: Harmonizome dataset ENCODE Transcription Factor Binding Site Profiles (part 1 of 2)
Set type: transcription factor binding site profile
Association: gene-transcription factor binding site profile associations by binding of transcription factor near transcription start site of gene in cell line
Measurement: transcription factor DNA-binding by ChIP-seq

Genes (3006):
FAM181A, FNDC3A, RPL39L, BSDC1, CYB561D2, YOD1, TRAM1L1, MELTF, DCTN5, CTDP1, KCNJ5-AS1, COQ2, SOAT1, UBB, LCLAT1, ST20-MTHFS, SUGCT, ELFN1, ADGRF4, ACAT1, ZBTB16, HSPH1, TARS1, NUDT15, LIPT1,
TIPARP, PIGL, CEP85L, RHNO1, ARL2, C1orf52, ZNF443, LRRC8D, CREB3L2, ZNF783, LINC00339, TTC33, LAP3, TRMT44, NCK1, ARF4, CDPF1, BBOX1, EDF1, NFYC, H2AC21, PTOV1, NUP62CL, MIR3684, CD55,
RBM14-RBM4, HLCS, ULBP1, SLF2, CETN3, SMIM15, FAF1, H2BC8, KCTD9, GSTA4, ZRANB3, ERI2, SPATA17, SEC22B, ZNF470, EID1, KLF11, TAF7, DARS2, MRS2P2, TYW3, OTUD6B, IFTAP, N4BP3, MRPL57,
TPGS2, PLAU, STAT1, CITED2, KRTAP4-6, MTRF1L, DPYSL2, RALY, SMPD2, VPS36, DCBLD2, ATP5PB, ASCC3, NOC3L, LRRC4C, MAB21L3, KLRC1, L3HYPDH, MIR2117, LRRC34, ZFR, RGS5, PAXX, FRG1, ALG1L1P,
ADGRF3, SNX19, ARMH3, SEC61A2, ABCA9, TUBA1B, RPS7P5, AGO4, PEMT, NKTR, RAB33B, SLC35B1, H2BC14, GLTPD2, CREB3L4, EEA1, ETFDH, TIPARP-AS1, ATP5MJ, PTGR2, TRIM46, SGO2, MED20, AK9, KLHDC10,
CDK12, PEX2, GOLGA1, RNF19B, N4BP2L2, ST8SIA6, FASTKD5, H2AC6, SLFN12, IMPACT, ERP29, FAM161A, ZNF691, ZNF280A, DPH6, R3HDM1, ABHD10, CBR3, PPAT, BRIP1, TRIM71, POLR2J4, BRWD3, SIRPB1, ARFGAP3,
SMAD3, AKR1A1, HAND2, GUSBP1, TMEM242, CCDC163, ABCA3, SORCS1, BASP1, COX7A2, GABPB1, ANXA6, NANP, CDK11A, VAPB, GTF3C6, LINC00051, HES4, OSCP1, NME1, DNAJB9, NBN, ZNF285, KLF5, TRIM37,
SUCNR1, NRBP2, LOC645513, NFIA, SULT1C4, UMPS, BABAM1, SNORD12, TNPO3, ARB2A, SNRPD1, SLFN11, PRMT3, DPRXP4, RFX2, ZNF701, TBCB, GTF3C5, GMPS, IFT140, PICSAR, SPZ1, MMP13, DPH3P1, GCLC,
ANO4, BCL7B, GPM6A, LAPTM4B, CDK20, PCDHGA9, PODXL2, COQ3, SYAP1, PPP2R3C, MYO1H, ISY1-RAB43, ORMDL1, PCYOX1, SLC35A4, CDKL2, RBM26, TOLLIP, FAM111A, MEGF10, TGDS, ZSCAN31, MIR4420, FAS, PEG10,
MAT1A, COPE, TFG, YPEL3, CCDC80, RNASE6, MAGED1, C17orf100, POLR1G, GPHN, ARSK, DDX49, TCF12, CYP4X1, THAP5, RABGAP1, TMCO1, MLIP, SNORA50C, ZNF253, MGARP, SMG7-AS1, BEST4, LRP12, TMEM116,
SLC7A11, DHRS2, MIS12, TSPAN19, KCNG2, MGAT4A, TYW2, YLPM1, GASK1A, PAXBP1, ZNF30, GTF2E1, RHEB, PGD, OR4K14, CEP20, SYNJ2, LOC399815, IRF6, KAT5, RNU12, C4orf33, RAB8A, OR2AT4, MIR1203,
GTF2A1, FAM117A, TSG1, LYZL2, KMT5A, KDM3A, DDX11, MIR153-2, APMAP, DTD1, LOC100129361, AP3S1, ANGPT1, YDJC, DERL2, SETMAR, SBF2, IL4I1, SYTL5, SLC35G2, ODR4, PRORP, ARHGAP11B, OXSM, H3C6,
VPS26C, ZFAND4, ZNF663P, CEP162, TRIM22, ZNF577, MIR21, TM9SF1, TXLNB, EEFSEC, DHRS7B, FUBP1, LOC100270804, EXO5, PJA2, H2AZ2, ZSCAN23, ABHD17B, NBEAL1, SUMO3, GPATCH2, FZD9, KIF20B, LOC100128164, THAP9,
ATP6V1A, ATP5MC3, CABLES1, WTAP, H2BC15, ZNF620, BRWD1-AS1, RBBP6, UBE2D4, EEF1E1-BLOC1S5, H2BC4, KLKP1, ADAT2, CDK11B, ZNF501, PLAAT5, CEP15, SLC25A36, IL36B, ANAPC7, AAR2, H2AC4, DEFA6, RBM48, HCCAT5,
LRRC61, GAD2, ZNF25, SAT1, COL4A5, UBQLN1, FREM2, SLITRK5, PARP6, RPS7, SLC19A2, EXD1, MED17, GUSBP2, VHL, PANK1, ARL6IP1, GNG12, TENT2, LEMD3, ABCC4, IFI16, DYNC2I1, SLC25A46, KLHL8,
LOC100130451, RPL36A, FAM217B, GGA1, ZNF184, MIR3143, HELZ2, GPX8, SLC13A5, OSBPL1A, CLTB, H2AC14, KLKB1, NEMF, NDRG1, DCAF11, NKAPD1, FMC1, PCDHGC3, RNU4ATAC, USP4, IREB2, SLFN5, SUN5, RANBP17,
CDC20, RIMS4, DEAF1, LINC00472, TRMT10B, TCERG1, SFT2D3, FOXB2, HMGCR, SUZ12, LINC00612, SHC1, IGF1, GORAB, EIF4E2, SHC3, IVNS1ABP, XKR9, CCDC83, AGGF1, SLC30A7, TDRD1, ANKRD13C, BNIP3, MIR4460,
SDAD1, MYNN, CMTR2, ZNF32, NHLRC1, SLC22A14, NAGA, SFPQ, GTF3C4, EFCAB7, RGS17, OR10H4, ZNF569, YPEL5, DUSP28, EPHA3, GP1BB, FHIP2A, PHF14, SPAG1, AP1S2, LARP1B, UGCG, KIF16B, THOC2,
CYB5B, ELOVL2, PRIM2, MMUT, IMMP1L, RPL37, LUZP6, HS3ST3A1, GTF3C3, PAK4, CDIPT, CHCHD5, VTRNA1-2, CEBPA, MAPKBP1, LINC00574, PAIP2B, CEBPG, LOC100288814, ZNF438, SAE1, LOC100506321, VPS45, AIMP2, RAD21,
ZNF611, TCTN3, STARD3NL, SLC33A2, TAOK2, HAX1, ENOSF1, LRRIQ1, ZSCAN30, UBE2V2, SIVA1, MOB4, CCDC7, PIKFYVE, MIR153-1, SNORD115-3, LOC100132891, CIBAR1-DT, RRP15, LOC100506207, SWAP70, CARD8-AS1, CGA, TOP2A, ATF4,
NKAPP1, TRIM24, DQX1, MRPS30, POLR1H, LOC100128076, SNORA70G, RAPGEF6, OTUD3, DCTN6, SSX2IP, MTMR9, ZFP69B, LOC644554, COASY, NFE2L1, MIR4716, TPRA1, IL18, CNOT9, ZNF606, SPOCD1, CYP17A1, SMC4, ZYX,
DYNC2I2, CYYR1, RFC1, CCDC59, ZGRF1, DTL, TTC32, PNMA2, CCNQ, ROBO3, MGST3, HMMR, RUSC2, CCDC87, ASPH, CLCN7, KRTAP10-5, CCDC63, MAPK14, POC5, MDC1, ADNP2, SERAC1, METAP1, SNORD93,
IK, RABGGTA, YEATS4, MIR3193, CDCA7, CKAP2L, SNORD116-10, UBE2Q1, TLK2, RAB18, RPP14, PNLIPRP1, MIR4776-2, GDAP1, JRKL, SYPL1, ZNF510, GEMIN5, WASF2, KLHL27, TTLL1, ENTPD3-AS1, BTBD10, TTI2, PAPSS2,
MRPL18, CDK19, GFRA1, ST20, LTAP1, ACTL7A, IGFL4, DDX12P, ATF5, SCAP, TRIM33, ALX1, FABP6, MFAP1, ANO9, CLDN12, AK2, ZRANB2, IFIT3, HSPA2, LINC01011, AIG1, TTC14, ZNF397, ZNF354B,
EPS15, PUS7L, CITED1, NLRP14, BIRC5, FAS-AS1, LOC653486, CCDC166, LOC100505666, HCCS, SNORA70C, BSN-DT, RIOX1, NSMCE4A, MSRB2, IGF2BP2, SESN3, HEATR5A, GALNT6, RRP1B, CCDC191, MS4A6A, GPR19, CCNG1, DCK,
ZNF350, MPDU1, UBE2C, H2AC25, LOC728739, CTBP1-DT, ZNF879, NUP153, ZNF845, NR6A1, AADAT, HIGD2A, RIOK2, FKBPL, ZBBX, PUM1, CHEK1, TTC9C, LDAH, CCK, GCFC2, ZNF773, ADGRA3, PDE4A, CHDH,
CA5BP1, GBE1, ZDHHC5, FAM220A, OR7E156P, ATF7IP, TMEM183BP, NACA, SNORD104, ABCC10, BCHE, SLC12A4, ITGB3BP, SNAI2, LOC155060, MICU2, GSDMB, BBS10, ZNF670, CBX5, LOC283332, APEH, CELSR2, NAA50, SDHAF4,
UTP3, EIF2B3, MPHOSPH6, WASHC3, LOC643770, CAAP1, ATG4C, NMRAL1, LUC7L2, ALKBH2, TNFRSF10B, CEP83, LOC339803, PIK3IP1, COMMD6, TMBIM6, BCAS3, COMMD2, ANKRD13B, CRYZ, PIGW, COA6, DLEU1, TIMM21, EFCAB11,
SF3B5, FEM1C, BCL10, KCNJ18, ANAPC4, CUL3, ERH, PRPF18, TRIO, RASSF6, MMADHC, MDN1, TMEM135, CYP2R1, ERCC6L2, TIPIN, TMEM108, FBXL17, STIL, PRPF3, FAM135A, ZNF225, SKA3, TBC1D15, CAB39L,
PACS2, RNF216, RAB14, SNORD50B, ZCCHC8, TEX19, TMEM114, HNRNPUL2-BSCL2, LNP1, TUBGCP3, TRIM68, RFK, ZNF554, HLA-E, MRPL17, USP46, SNORD36C, TRAPPC8, ZNF362, SLC71A1, RBMS2, CEP72, ZNF398, CYCS, FBXL19-AS1,
H2BC7, METTL3, ZNF488, KHSRP, RPRD1A, MIR658, ISY1, LPXN, BEND3, FAAH2, SLC35D3, COA7, CFLAR, MAN2A1, B4GALT6, DET1, ZNF335, RBM15B, CSTF1, TM4SF19-DYNLT2B, KRTAP19-2, MXRA8, SNORD36A, WDR17, MIR3153,
THAP7-AS1, HNRNPK, LOC344967, OR2L13, ABCD2, FKBP7, MIR4449, BORA, GYPC, IFIT5, ATP5F1EP2, ESF1, NXT2, LINC00240, ZNF239, RPIA, DCUN1D4, MECR, SULF1, LOC100505795, MAGOH, SMARCAD1, ITPKC, GLRX, EYA3,
LOC100129617, PCNX4, AEBP2, DDX54, ATP9B, AMOTL1, HSD17B12, UBE4A, TMEM138, DHTKD1, PARK7, LOC100131496, ZNF518A, ATAD2, RHOJ, COQ8B, RPS3A, CLASP1, ZNF221, RANBP6, HEATR1, WDR27, MIR3648-1, SRP9, SLC25A24,
SMIM12, MTX3, MSMO1, GOPC, NSA2, FAM24B, SLC25A53, RLIM, RFWD3, HYI, EGR2, LPP-AS2, RPAIN, COPS8, RPS6KA5, NCR3LG1, COPS7A, ZWILCH, HDAC4, ZNF846, LOC284023, GK5, SPAG4, LOC100499489, SH3KBP1,
FANCM, POLE4, MIR766, WDPCP, GSK3B, H2BC12, HSPBAP1, CCDC30, ARMCX5, ANKRD31, PIK3R3, HNRNPA1, TMEM260, CSTF3, PIAS1, THOP1, LOC728752, SLC25A33, SMYD2, PCOLCE2, RAD51C, SELENOO, CRYL1, CACYBP, DCTN1,
MRPL16, BMS1, AGPS, KCNA3, RBM17, SCYL3, PATZ1, PTGES2, MTPN, THG1L, CTBP1, DHX40, NEMP2, NRDC, ZNF599, KRTAP19-1, TUBG2, SGSM1, GORASP2, B3GAT3, CALCRL, LRG1, TMCO6, SMIM20, AMOT,
PTRH2, HDAC2, POLDIP3, LOC100505715, ZNF134, PTER, CHCT1, NAPEPLD, NCOA1, RASL11B, ENPP2, ACP1, PRMT9, PGPEP1L, PSMC6, SLC22A15, SCFD2, TMEM51-AS1, HDAC1, LOC284661, BTG4, RCCD1, H2AC8, CACNA1E, USP53,
TFPI, NDST4, ZNF175, LZTFL1, MIR545, SAMD13, RPL7L1, DARS1, DEPDC1, PEBP1, KLHDC1, MIRLET7I, TRMT11, KLHL41, MDM2, NDUFA6, BPGM, RECQL, RALBP1, TIPRL, LOC401320, H3C8, NEFM, NDUFA5, PROM1,
CCNL1, KIAA1191, PMS2, AP5M1, KBTBD6, CCNH, CDKL3, WDR11, NUP155, UFSP2, ZSCAN12P1, PIP5K1A, ZNF436, GFM2, RPS20, EFCAB6, LOC100506804, AVPR1A, OIP5, FAM201A, MYO19, CCND2, BRCA1, DNAJC22, GLS2,
LINGO1, LOC100288181, MEN1, C19orf38, OSGEP, BPNT1, CERS6, RPL22L1, YBX3, CMBL, ZFP14, LTV1, EWSAT1, DNAJB4, MFGE8, INSIG1, CKLF-CMTM1, PTENP1, NKX3-2, MTFR2, MZT2A, ABLIM3, TFB1M, ATG101, FAM234A,
LEP, RAD50, DNAAF5, CCNB1, OTULIN, CIBAR1, MYL12A, N4BP2, FGFBP3, RPL26, C6orf52, LINC02897, KLHDC9, STRA6, EIF3B, ZNF562, MTHFD1, CHRAC1, ARMC5, SUN1, ARMC1, CACNA2D3, RTL6, GPC6, TBC1D12,
ARSG, SCMH1, MRPS18C, UTP11, MIR548W, ZNF555, MACROD2-AS1, MBTD1, TDRKH, MRPS33, CENPE, CKS1B, COL4A6, SKIC8, ZNF280D, CNNM2, ABCB6, TMPRSS12, BAAT, POLR2M, ACTN2, RBM4, LINC02817, TMEM41A, RPL31,
THNSL1, FGF14-IT1, PDE12, DHFR2, TRAPPC6B, SLC3A2, RIMOC1, ZNF670-ZNF695, FAM13B, TMEM106B, CENPF, TSPAN2, CLIC4, CFAP36, ARB2BP, TENT5B, ATIC, EEF1AKMT1, ESCO1, SAR1B, SNX16, FAM174A, PHAX, DDX31, ZNF808,
HSF2BP, ZNF687, LRRC10B, CTPS1, TMEM259, MIR4510, KRTAP10-6, SYCE2, C5orf22, PRDM1, ACP3, MEIOC, AKIRIN2, RBM26-AS1, FAM184A, HEPHL1, RPA2, MTRES1, DIS3L2, SNORA24, LOC440173, LOC90246, MIR3687-1, CCNJ, C3orf18,
TUBAL3, STXBP3, MIR561, ANKRD54, MTHFD2, DMRT2, COPB2, DYNLRB1, HIF1AN, KATNA1, ADAR, HOXD3, ZNF428, FAN1, ZNF682, IFNAR1, SEH1L, BRD8, PLK1, TMEM161A, ANKRD13C-DT, VPS72, PBX3, SPTLC2, RUNDC3B,
KPNB1, DGKE, COXFA4L2, FAM151B, IFT80, RUVBL1, GCLM, KRTAP10-11, H2AC13, MZT1, CCDC177, SCT, REPS1, PGAP4, YTHDF2, SLC49A4, G3BP1, CENPA, H4C3, MIR4470, PTP4A2, ASF1B, POT1, SLC25A11, LINC00273,
DCP1B, TPK1, UBXN4, GPR137C, CEP85, MSL2, FH, ATG16L1, ZNF24, TMBIM4, TIGD2, MIR1260A, HRH4, LOC145783, PPP2CB, USP37, MIR638, NT5C1A, DUSP12, PCDHGA1, PTTG3P, BASP1P1, NUP98, EXOC1, UBAP2L,
HPS3, DDX55, ZNF850, GEMIN2, NIBAN3, MIR3134, GOLGA5, PIK3C3, SNORD27, DYNLT4, FLJ36777, ACADL, FAAH, INTS7, SEPHS2, MIR181A2HG, SEPTIN7P9, LOC728819, DMAC2L, MTR, PPP3CA, H2AC12, NUP85, KLHL20, C1orf174,
PARPBP, FBXO27, SNORD2, PMVK, EPCIP-AS1, GSPT1, IFI6, EMC7, NSUN4, MAP7D2, PRMT6, CCDC71, ADGRE1, SMC3, PLEKHG7, HAND2-AS1, GJB5, CFAP57, GSTP1, PFKFB2, NOP16, LRIF1, SNHG6, HSPE1-MOB4, CBR1,
TAF4B, LARP7, CENPS-CORT, FGD3, BCLAF1, HYMAI, ZBED1, FUCA2, TSGA10, NOL8, PDZRN3, TSEN15, TSPYL4, GJB7, FGL1, ZNF302, NDUFS4, DDX11L10, CCNB2, NCOR1, TRPM7, MIR802, AIFM1, FHAD1, SDHAF2,
PRPSAP2, CDK5RAP3, PGRMC2, SMC5, SNHG29, ALDH3B2, ACBD6, RPS29, KIF15, RBM12B, FBXO30, ZFP91-CNTF, R3HCC1L, ADSS2, MNS1, GAS2L3, CHD4, ZNF793, EFNA4, GAPVD1, ZNF215, DDX11L2, PPP1R13L, HTATIP2, ACTR3C,
ZNF408, ZNF300, ZNF669, ZNF582, CLDN16, KCNQ5, TRIM45, KRTAP10-8, ZNF280B, PCDHGA3, FBXO47, NAA35, IBTK, NUP37, MMP8, MVB12B, HINT3, PRSS38, NIPAL1, TMEM101, PLEKHA3, MORC2, FAM120B, SPHK1, ELAC2,
USP14, FBXO5, IFT56, RNF121, TMEM183A, MAP3K13, ZNF559-ZNF177, PTK2B, SEPSECS, MEX3C, IWS1, DUS3L, MDH1B, EPB41L4A-AS1, MRE11, RNFT2, BLTP3B, C2CD4A, HAUS6, IQCF1, CFAP299, TSSC4, ARL2-SNX15, ZMYM6, ZNF429,
GABPB1-IT1, ARHGAP1, CCDC144BP, ZSCAN12, IFT46, NRIP3, HEMK2, ATP6V0E2, SNORA26, TRIP4, DANCR, ZNHIT6, CCDC82, OGT, SNORD12B, COX16, CSK, PUF60, CCDC15, TGFB1I1, DNM2, GUCY1B1, COX8A, TTLL10, CNTD1,
ATG4B, METTL25, ST8SIA1, FAM221A, CTDSP1, ZNF284, CASP2, DIAPH2, SENP1, KIF26A, CEP131, CARF, WDR43, NOL7, SNORD54, TLX3, RACGAP1, PPP2R5B, GTF2A2, LETMD1, METTL14, LOC646626, CFAP20, COMMD10, NES,
CEP70, ARHGAP42, HABP2, OSGEPL1, PRECSIT, POLR3A, TPX2, TESK1, ELOVL5, NHSL1, MIR374A, PGBD1, RPP30, DZIP3, ZNF426, CDKN1C, TMEM69, ALG9, CDK1, ZUP1, DGUOK, BSN, TMEM18, HPS6, GBA1,
MCCC1, POC1B-GALNT4, IRF2BP1, TOMM70, U2SURP, LMNB1, TTC5, LRRCC1, CNPY3, PABPC4, OXSR1, OXA1L, MIR3610, PLD4, ZNF230, OCIAD1, KIAA1143, ZNF394, ABRACL, KANSL1L, VRK2, BYSL, CDK8, ZMYM4, MIR3655,
LSM6, ACTA2, GRPEL2, PI4K2A, PNISR, ZNF678, MIR23C, TOMM40, NUDT9, OTULINL, UBALD2, LCMT2, LCA5, TRIM38, PCDH17, ARID4A, ZBED11, MDH1, RNU11, TLR5, RPLP0, SET, TTC12, SLC25A32, C1QA,
MMACHC, STPG1, PNPT1, WDR12, PIGB, IRS1, ZNF234, RALGAPA1, DNAH7, ZNF226, MSL3B, SLC39A1, SLC25A35, MFAP3, TINF2, RAB4A, BRS3, CTR9, SETDB2, CYB5A, KPNA4, TMEM184C, CHD2, CDCA2, CFAP107,
TMA16, DDX46, SPRING1, ORC5, HELT, TGFB2, ANKRD30BL, ZNF607, DNMT1, CCDC85C, ZFP91, INSL4, PET117, RFC3, LRP10, DNAJC2, DMAP1, CCNG2, PARP2, SLC39A9, ZNF35, BRAF, GLIPR1L2, PEX3, NDUFA2

Set: SETDB1_U2OS_hg19_1
